Gene list: protein targeting to ER (GO:0045047)
Species: Saccharomyces cerevisiae
Database: YeastEnrichr library GO Biological Process 2018
Set type: genes annotated to a Gene Ontology biological process

Genes (23):
BTT1, EGD1, EGD2, GET3, GET4, MDY2, SBH2, SEC11, SEC53, SEC61, SEC63, SGT2, SPC1, SPC2, SPC3, SRP101, SRP102, SRP14, SRP54, SSH1, WSC4, YBR137W, YDJ1
